# GOBP_NEGATIVE_REGULATION_OF_MESENCHYMAL_CELL_APOPTOTIC_PROCESS

Organism: Mus musculus
Source: MSigDB 2026.2.Mm, GO biological process

negative regulation of mesenchymal cell apoptotic process

Members (11):
Bmp7, Dspp, Gdf5, Hif1a, Hnf1b, Pou3f4, Shh, Sox9, Syne1, Tbx1, Wt1

Exact source: GO:2001054
